Organism: Homo sapiens
Source: miEAA, miRWalk Pathways mature

microRNAs (158):
hsa-let-7a-5p, hsa-let-7b-5p, hsa-let-7c-5p, hsa-let-7e-5p, hsa-let-7g-5p, hsa-miR-1-3p, hsa-miR-100-5p, hsa-miR-101-3p, hsa-miR-103a-3p, hsa-miR-106a-5p, hsa-miR-106b-5p, hsa-miR-10a-5p, hsa-miR-10b-5p, hsa-miR-122-5p, hsa-miR-1225-3p, hsa-miR-1229-3p, hsa-miR-124-3p, hsa-miR-125a-5p, hsa-miR-125b-5p, hsa-miR-126-3p, hsa-miR-126-5p, hsa-miR-1260b, hsa-miR-128-3p, hsa-miR-1296-5p, hsa-miR-1301-3p,
hsa-miR-1303, hsa-miR-130a-3p, hsa-miR-130b-3p, hsa-miR-130b-5p, hsa-miR-132-3p, hsa-miR-133a-3p, hsa-miR-133b, hsa-miR-137-3p, hsa-miR-138-5p, hsa-miR-142-3p, hsa-miR-143-3p, hsa-miR-145-5p, hsa-miR-146a-3p, hsa-miR-146a-5p, hsa-miR-146b-5p, hsa-miR-148b-3p, hsa-miR-149-5p, hsa-miR-150-5p, hsa-miR-155-5p, hsa-miR-15b-5p, hsa-miR-16-5p, hsa-miR-17-5p, hsa-miR-181a-5p, hsa-miR-181c-5p, hsa-miR-181d-5p,
hsa-miR-183-5p, hsa-miR-184, hsa-miR-185-5p, hsa-miR-186-5p, hsa-miR-18a-3p, hsa-miR-191-5p, hsa-miR-192-5p, hsa-miR-193a-3p, hsa-miR-193b-3p, hsa-miR-194-5p, hsa-miR-195-5p, hsa-miR-196a-5p, hsa-miR-199a-3p, hsa-miR-19a-3p, hsa-miR-19b-3p, hsa-miR-200c-3p, hsa-miR-203a-3p, hsa-miR-204-5p, hsa-miR-206, hsa-miR-20a-5p, hsa-miR-20b-5p, hsa-miR-21-5p, hsa-miR-210-3p, hsa-miR-214-3p, hsa-miR-215-5p,
hsa-miR-216a-5p, hsa-miR-217-5p, hsa-miR-218-5p, hsa-miR-221-3p, hsa-miR-222-3p, hsa-miR-224-5p, hsa-miR-23a-3p, hsa-miR-23b-3p, hsa-miR-24-3p, hsa-miR-25-3p, hsa-miR-26a-5p, hsa-miR-26b-5p, hsa-miR-28-5p, hsa-miR-29a-3p, hsa-miR-29b-3p, hsa-miR-29c-3p, hsa-miR-30a-5p, hsa-miR-30c-2-3p, hsa-miR-30c-5p, hsa-miR-30d-5p, hsa-miR-30e-5p, hsa-mir-31, hsa-miR-31-3p, hsa-miR-31-5p, hsa-miR-320a-3p,
hsa-miR-320b, hsa-miR-320c, hsa-miR-324-3p, hsa-miR-324-5p, hsa-miR-330-3p, hsa-miR-331-3p, hsa-miR-335-5p, hsa-miR-340-5p, hsa-miR-342-3p, hsa-miR-342-5p, hsa-miR-346, hsa-miR-34a-5p, hsa-miR-34b-3p, hsa-miR-34b-5p, hsa-miR-34c-5p, hsa-miR-361-3p, hsa-miR-361-5p, hsa-miR-373-3p, hsa-miR-374b-5p, hsa-miR-375-3p, hsa-miR-377-3p, hsa-miR-421, hsa-miR-423-3p, hsa-miR-423-5p, hsa-miR-425-5p,
hsa-miR-449a, hsa-miR-449b-5p, hsa-miR-455-3p, hsa-miR-483-5p, hsa-miR-484, hsa-miR-500a-3p, hsa-miR-505-3p, hsa-miR-532-3p, hsa-miR-562, hsa-miR-584-5p, hsa-miR-608, hsa-miR-615-3p, hsa-miR-622, hsa-miR-652-3p, hsa-miR-7-5p, hsa-miR-744-5p, hsa-miR-758-3p, hsa-miR-766-3p, hsa-miR-769-5p, hsa-mir-877, hsa-miR-877-3p, hsa-miR-877-5p, hsa-miR-9-3p, hsa-miR-9-5p, hsa-miR-92a-3p,
hsa-miR-92b-3p, hsa-miR-92b-5p, hsa-miR-93-3p, hsa-miR-93-5p, hsa-miR-935, hsa-miR-940, hsa-miR-96-5p, hsa-miR-98-5p

microRNA set: hsa04360 Axon guidance
